Organism: Homo sapiens
Source: miEAA, NPInter precursor

microRNAs (2):
hsa-mir-1260b hsa-mir-26a-1

microRNA set: ZNF233
